# pyrimidine-specific mismatch base pair DNA N-glycosylase activity

Organism: Sus scrofa
Source: Gene Ontology annotations
Aspect: molecular function
Evidence codes: IBA biological aspect of ancestor; IEA electronic annotation

Catalysis of the removal of mismatched pyrimidine bases in DNA. Enzymes with this activity recognize and remove pyrimidines present in mismatches by cleaving the N-C1' glycosidic bond between the target damaged DNA base and the deoxyribose sugar. The reaction releases a free base and leaves an apyrimidinic (AP) site.

Genes annotated directly (2):
- TDG (thymine DNA glycosylase): enables, IBA; IEA
- MBD4 (methyl-CpG binding domain 4, DNA glycosylase): enables, IEA

Identifier: GO:0008263
Synonyms: G/T-mismatch-specific thymine-DNA glycosylase activity
Parent terms: is a mismatch base pair DNA N-glycosylase activity
Child terms with annotated genes: G/U mismatch-specific uracil-DNA glycosylase activity (1); G/T mismatch-specific thymine-DNA glycosylase activity (1)
